Organism: Homo sapiens
Source: UniBind robust binding sites (part 1 of 6)
Method: ChIP-seq peaks with a well-placed motif match, within 1000 bases of a transcription start site; from most of the collection's experiments

Genes with a site, most supported first (15435):
MXRA8, TMEM52, SKI, CTNNBIP1, CLCN6, MTHFR, AC254633.1, NBPF1, ENSG00000289014, ZNF436, Y_RNA, ZNF436-AS1, GALE, ARID1A, LINC01778, CAP1, AL356379.2, PRDX1, ZYG11B, ENSG00000227453, LOC101926907, PATJ, ANKRD13C, CTH, HNRNPA1P64,
SSX2IP, LRRC8C, LRRC8C-DT, ENSG00000271949, TGFBR3, BCAR3, MIR760, AL049796.1, SLC44A3-AS1, TLCD4, TLCD4-RWDD3, SNX7, TRMT13, SASS6, S1PR1, CLCC1, PHGDH, PDZK1, S100A11, S100A1, S100A13, IL6R, IL6R-AS1, MUC1, LMNA,
FCRL6, ENSG00000279430, TAGLN2, ENSG00000228917, PBX1-AS1, TADA1, ATP1B1, ENSG00000226570, RGL1, TPR, ODR4, CAMSAP2, IPO9, IPO9-AS1, SHISA4, TIMM17A, LINC01353, AC244034.2, CD55, LAMB3, ENSG00000203706, HHAT, SMYD2, LINC02817, LOC102723834,
TMEM63A, GJC2, LNCATV, ENSG00000289994, GPR158, NRP1, MYPN, RPSAP6, KAT6B, TSPAN14, IDE, KIF11, KAZALD1-DT, KAZALD1, BTRC, KCNIP2, ACTR1A, SFR1, ABLIM1, PDZD8, AL391425.1, PLEKHA1, PTDSS2, SYT9-AS1, PPFIBP2,
LINC02709, LOC101928008, ZBED5, ZBED5-AS1, CYP2R1, NUCB2, API5, SLC3A2, SNHG1, SNORD25, SNORD26, LGALS12, SAC3D1, C11orf68, RIN1, MIR6860, AP001885.2, CTTN, ENSG00000246889, AP001189.5, BIRC3, DYNC2H1, NPAT, ATM, REXO2,
USP2-AS1, FYRD1, HYLS1, SCNN1A, GAPDH, PCED1B-AS1, ARF3, ENSG00000272822, TMBIM6, CBX5, MIRLET7IHG, AC048341.2, RNA5SP362, TMBIM4, ENSG00000228144, OSBPL8, ENSG00000257526, ENSG00000279939, LOC105369908, CEP83, CEP83-DT, ELK3, GLT8D2, HCFC2, TXNRD1,
CORO1C, WSB2, ANKLE2, DGKH, CCDC122, LACC1, AL512506.1, NDFIP2, NDFIP2-AS1, ENSG00000260910, ENSG00000289904, TRD-AS1, TRAJ52, SLC7A8, HECTD1, MIA2, RPL36AL, MGAT2, ARF6, TRIM9, GNPNAT1, GNPNAT1-DT, SRSF5, AHSA1, VIPAS39,
LGMN, AL132711.1, MARK3, AL132712.1, FMN1, VPS18, ENSG00000259354, CCPG1, PIERCE2, GTF2A2, ICE2, RORA-AS1, USP3-AS1, PPIB, SMAD3, CSK, AKAP13, MIR7706, ABHD2, AC013565.3, MIR9-3HG, MESP2, ENSG00000259341, ECI1, LOC101929566,
ZNF500, AC009152.6, ARL6IP1, ENSG00000260342, POLR3E, ADCY7, FTO, BBS2, KIFC3, PLEKHG4, VAC14, ZNF821, GAN, ENSG00000289067, GSE1, ENSG00000256982, AC092120.1, SPIRE2, NUP88, RPAIN, NAA38, PER1, MYH10, ENSG00000263045, SPECC1,
LOC101927018, PHF12, AC004253.2, RARA, ENSG00000287644, ENSG00000278954, ATP6V0A1, CNTNAP1, CCR10, HDAC5, DCAKD, AC068234.3, ENSG00000263293, CUEDC1, SUPT4H1, RNF43, YPEL2, GNA13, RGS9, ENSG00000227036, SEC14L1, SEPTIN9, CBX2, SLC26A11, SGSH,
AC139530.1, ENSG00000262660, MRPL12, ASPSCR1, THOC1, ENSG00000263884, MYL12A, AP005329.3, LDLRAD4, ESCO1, ANKRD29, TPGS1, DOHH, DPP9, RPL36, FBXL12, UBL5, CCDC159, TRIR, PODNL1, TECR, BST2, BISPR, RPL18A, ZNF302,
SCGB2B2, ENSG00000279329, AC008395.1, DYRK1B, ENSG00000291312, ZNF546, BLVRB, SPTBN4, AC093503.2, MIR3190, MIR3191, ENSG00000278999, ENSG00000280360, TAF1B, ATAD2B, UBXN2A, WDCP, LTBP1, CYP1B1-AS1, PPP1R21, ENSG00000272663, XPO1, SERTAD2, SLC1A4, VTRNA2-2P,
AAK1, MTHFD2, GAPDHP57, GCFC2, AC005034.6, TMSB10, MAT2A, TEKT4, CDCA7, CHRNA1, DUSP19, GULP1, HECW2, BZW1, BZW1-AS1, CFLAR, RAPH1, METTL21A, RPE, KANSL1L, PECR, TMEM169, STK11IP, EPHA4, MFF,
MFF-DT, AL050403.2, LINC01431, GZF1, NOL4L, ZNF341, LOC124904890, SPAG4, PKIG, CCN5, PIGT, ELMO2, HELZ2, ADAMTS1, ENSG00000237945, ENSG00000159216, ENSG00000230212, ZNF295-AS1, ENSG00000289322, PDXK, ITGB2, TPST2, ZNRF3-AS1, RFPL2, SLC5A4-AS1,
TOM1, MB, MYH9, LGALS1, NAGA, Z99716.2, SCUBE1-AS1, ENSG00000235159, ENSG00000289044, CDPF1, ENSG00000289858, HDAC10, OGG1, IQSEC1, RBSN, ENSG00000289750, RARB, ACAA1, ENSG00000289169, ENSG00000252409, SS18L2, SEC22C, ENSG00000289558, CSPG5, P4HTM,
LOC124909376, GNAI2, AC096920.1, PLCXD2, GTPBP8, AC074044.1, RPS26P21, ARHGAP31-AS1, GSK3B, GSK3B-DT, LRRC58, BTNL12P, ZXDC, NUDT16-DT, UBA5, ANAPC13, CEP63, ENSG00000288700, MSL2, AC117383.1, RNA5SP144, MED12L, AC084036.1, MAGEF1, LOC107986163,
ENSG00000289385, TMEM44, ENSG00000278778, SMIM14, SMIM14-DT, ENSG00000289761, CHIC2, ENSG00000287534, GSX2, PYURF, PIGY, PIGY-DT, HERC3, SLC9B1, LEF1-AS1, PPIAP76, AC106871.1, AC080078.1, CENPU, ENSG00000225138, ENSG00000248949, LINC02236, SLC1A3, OSMR, ENSG00000249740,
FBXO4, ANXA2R, ANXA2R-AS1, C5orf34, AC114956.1, ISL1-DT, ANKRD55-AS1, AC009126.1, LNPEP, NREP, MARCHF3, STING1, PCDH1, CSF1R, PTTG1, LOC105377730, ENSG00000289170, LINC01411, PRR7, ENSG00000246334, ENSG00000279821, RMND5B, CANX, SSR1, RIOK1,
CAGE1, ENSG00000286631, FAM8A1, ENSG00000286885, CARMIL1, KIF6, TBCC, PEX6, LOC124901321, ENSG00000231881, TRAM2, TRAM2-AS1, FAM135A, FAM135A-AS1, SH3BGRL2, PGM3, RWDD2A, KLHL32, SNX3, ENSG00000286562, RPS27AP11, ENSG00000228624, RPSAP43, GOPC, MIR548H5,
TBPL1, LOC128092253, SGK1, IFNGR1, PLEKHG1, AL627422.2, MPC1, ENSG00000261420, DNAAF5, TTYH3, NXPH1, ARL4A, ENSG00000196295, CDK13, ENSG00000259826, LUARIS, H2AZ2, FIGNL1, ENSG00000290114, ENSG00000218586, VOPP1, AUTS2, CLDN12, ENSG00000273299, CYP51A1,
CYP51A1-AS1, SYPL1, IMPDH1, LOC100506937, REPIN1, CDK5, SLC4A2, FNTA, ENSG00000253330, LOC124901966, RPS5P5, OSGIN2, LOC105375635, DPY19L4, ANKRD46, ENSG00000253320, TNFRSF11B, SQLE, SQLE-DT, PLEC, EXOSC4, AC109322.1, ENSG00000290230, SLC52A2, FBXL6,
SLC33A2, SNAPC3, PSIP1, SAXO1, RRAGA, TUSC1, PSAT1, TLE4, CTSL, SECISBP2, PCAT7, AL354861.2, AL354861.3, CT70, ENSG00000226604, RAB14, ABL1, SETX, VAV2, AGPAT2, TBL1X, DDX3X, WAS, PGK1, APOOL,
OCRL, AL645608.2, NOC2L, ISG15, AL645608.1, RNF223, INTS11, CPTP, ATAD3A, NADK, GNB1, GNB1-DT, SMIM1, KCNAB2, RPL22, ERRFI1, ENSG00000238290, H6PD, SLC25A33, AL357140.4, RNU5E-1, AL021155.5, DDI2, CROCCP3, RNU1-2,
BX284668.6, ENSG00000290122, LINC02783, KLHDC7A, MRTO4, EMC1, SLC66A1, AKR7A2, UBXN10, PLA2G2C, PINK1, MIR6084, HP1BP3, EIF4G3, LINC02596, ENSG00000231978, USP48, LINC00339, LINC01635, ENSG00000289694, KDM1A, TEX46, RPL11, PNRC2, MYOM3,
ENSG00000232298, SRRM1, RSRP1, AL031432.3, MAN1C1, STMN1, MIR3917, PAFAH2, HMGN2, AL512408.1, ENSG00000290006, PIGV, TRNP1, RPA2, EYA3, AL353622.2, SESN2, PHACTR4, ENSG00000231468, TRNAU1AP, SNHG12, SNORA44, SNORA16A, TAF12, ENSG00000229388,
AL360012.1, RNU11, SRSF4, LAPTM5, RN7SL371P, ENSG00000284543, AL354919.2, ENSG00000233246, SFPQ, ZMYM4, C1orf216, ADPRS, TRAPPC3, SF3A3, UTP11, NDUFS5, BMP8A, ZFP69B, ZFP69B-DT, EXO5, ENSG00000238287, CDC20, LOC107984948, KIF2C, RPS8,
SNORD46, AL592166.1, SNORD55, PIK3R3, LRRC41, UQCRH, FOXD2, TTC39A, KTI12, AL445685.1, ENSG00000285839, TXNDC12, BTF3L4, ZFYVE9, GLIS1, NDC1, FYB2, ENSG00000290013, LINC02777, NFIA, NFIA-AS1, TM2D1, ENSG00000271200, USP1, ALG6,
AK4, LEPR, SLC35D1, SERBP1, GNG12-AS1, DEPDC1, DEPDC1-AS1, LRRC40, SRSF11, ANKRD13C-DT, RABGGTB, SNORD45C, PIGK, ENSG00000289212, ZZZ3, RPF1, DNAI3, SYDE2, AC092807.3, HS2ST1, SELENOF, GTF2B, LRRC8D, ENSG00000272931, ZNF326,
ENSG00000228175, GFI1, EVI5, TMED5, CCDC18, ENSG00000224093, DNTTIP2, GCLM, ARHGAP29, ARHGAP29-AS1, F3, ENSG00000288736, SLC44A3, AGL, SLC71A1, ENSG00000288826, RTCA, ENSG00000224616, SLC25A24, ENSG00000280186, WDR47, AL356488.2, SCARNA2, CFAP276, PSMA5,
KCNC4, KCNC4-DT, LAMTOR5, LAMTOR5-AS1, CHI3L2, DENND2D, WDR77, ATP5PB, DDX20, LOC101928718, SLC16A1, PTPN22, SIKE1, RNA5SP55, LOC105378933, AL139420.2, WARS2, WARS2-AS1, ZNF697, SEC22B, RNVU1-19, AC253572.2, LINC02798, NBPF20, RNVU1-31,
PEX11B, GNRHR2, LIX1L-AS1, RBM8A, ENSG00000280778, LOC124904613, NBPF12, RNVU1-8, PRKAB2, ENSG00000180867, AC242426.2, ACP6, RNVU1-22, NOTCH2NLB, H2BC18, BOLA1, H2AC20, H2AC21, OTUD7B, VPS45, ENSG00000285184, MRPS21, RPRD2, TARS2, MINDY1,
LYSMD1, ENSG00000163156, VPS72, ZNF687, ZNF687-AS1, AL391069.1, OAZ3, AL589765.4, THEM4, S100A10, SPRR3, S100A12, S100A6, S100A5, S100A2, S100A16, SLC27A3, ATP8B2, PYGO2, ENSG00000271380, SLC50A1, TRIM46, KRTCAP2, MTX1, SCAMP3,
FDPS, ENSG00000203761, LAMTOR2, UBQLN4, RHBG, MIR9-1HG, HDGF, ARHGEF11, KCNJ9, DCAF8, DCAF8-DT, USF1, ENSG00000289121, KLHDC9, NDUFS2, NUF2, RGS5, LOC127814295, PBX1, MGST3, ALDH9A1, ENSG00000215838, POGK, CD247, AL359962.3,
MPZL1, SCYL3, KIFAP3, FMO1, PRRC2C, METTL13, SUCO, PRDX6, PRDX6-AS1, KLHL20, MRPS14, RASAL2, RASAL2-AS1, RALGPS2, ENSG00000273062, ENSG00000289432, ABL2, TOR1AIP2, CEP350, AL353708.1, LHX4, KIAA1614-AS1, GLUL, SMG7, SMG7-AS1,
ARPC5, EDEM3, NIBAN1, SWT1, TRMT1L, HMCN1, LINC01036, RGS2, ENSG00000235748, C1orf53, LHX9, LOC124900414, TMEM9, LAD1, AC119427.1, ENSG00000232296, ACTG1P25, ENSG00000291234, RABIF, ENSG00000230280, ATP2B4, AL592146.1, KISS1, DSTYK, MIR135B,
SLC60A1, RHEX, ENSG00000285417, IKBKE, RASSF5, CR2, ENSG00000226843, ENSG00000225712, UTP25, AL034351.3, RCOR3, LINC00467, ENSG00000287033, SNX25P1, AL356310.1, LPGAT1, LPGAT1-AS1, PPP2R5A, LINC02608, ATF3, BATF3, FLVCR1, FLVCR1-DT, ANGEL2, RPS6KC1,
LYPLAL1, LYPLAL1-DT, EPRS1, MIA3, TLR5, LOC124904522, SUSD4, TP53BP2, ENSG00000288999, DNAH14, SRP9, EPHX1, STUM, PSEN2, ENSG00000288674, COQ8A, SNAP47, JMJD4, C1orf35, GUK1, IBA57, RHOU, NTPCR, ENSG00000289057, LINC01132,
LINC01348, RPL23AP23, AL139161.1, EDARADD, CHRM3, GREM2, ENSG00000238085, ENSG00000272865, ZNF670-ZNF695, ZNF670, ZNF692, ZNF692-DT, NET1, SFTA1P, DHTKD1, BEND7, CDNF, HSPA14, MSANTD7, DCLRE1C, MEIG1, KIAA1217, ABI1, ANKRD26, MPP7,
ENSG00000282996, LINC02652, SVIL, MIR4683, ENSG00000287528, ZNF485, CAP1P2, ENSG00000226808, ENSG00000289299, MAPK8, CSTF2T, ENSG00000227121, TFAM, CCDC6, EGR2, REEP3, SIRT1, SLC25A16, KIFBP, SAR1A, PALD1, TBATA, SLC29A3, USP54, CHCHD1,
ENSG00000288823, AC063962.1, ENSG00000225652, LINC00856, PPIF, ENSG00000235924, ANXA11, PRXL2A, CCSER2, ENSG00000278333, AL157893.2, IFIT1, TNKS2, TNKS2-DT, RBP4, FRA10AC1, SORBS1, TLL2, PIK3AP1, FRAT2, ENSG00000225850, MORN4, AVPI1, GOLGA7B, GOLGA7B-DT,
NPM3, ELOVL3, NFKB2, SLC68A1, NT5C2, PDCD11, ATP5MK, ITPRIP, ADD3-AS1, MIR4680, ENSG00000288938, ENSG00000233547, HABP2, CASP7, PLEKHS1, SHTN1, AC023283.1, MIR3663HG, MIR4681, INPP5F, NACAP2, TACC2, DMBT1, NKX1-2, EEF1AKMT2,
ENSG00000258539, AL589787.2, ENSG00000287326, PTPRE, LOC124902559, INPP5A, AL592071.1, CYP2E1, PKP3, CHID1, MUC5B, MOB2, LSP1, PRR33, TSPAN32, C11orf21, TSSC4, OR51R1P, TRIM6, TRIM6-TRIM34, OR52P1, SMPD1, TAF10, AC107884.2, TMEM41B,
WEE1, SBF2-AS1, SBF2, RNU7-28P, RNF141, IRAG1-AS1, IRAG1, LOC124902629, ENSG00000289919, MIR6124, RASSF10, ENSG00000254670, NCR3LG1, AC124798.2, TSG101, ENSG00000289499, ZDHHC13, PRMT3, SVIP, AC006299.1, LGR4, KIF18A, METTL15, ARL14EP, ARL14EP-DT,
PAX6, LOC124902847, PRRG4, QSER1, CD59, NAT10, EHF, AC090692.3, IFTAP, RAG2, ENSG00000255563, RPL34P22, AMBRA1, ATG13, HARBI1, MADD, OR4C3, ZDHHC5, AP002358.1, ENSG00000270929, MS4A5, MS4A15, ZP1, VPS37C, TKFC,
DDB1, LRRC10B, MIR4488, FADS3, INCENP, AP001363.2, TUT1, ENSG00000255508, SNORA57, CSKMT, ENSG00000255432, C11orf98, LBHD1, UQCC3, SNORD27, MARK2, PPP1R14B, PPP1R14B-AS1, EHD1, CDCA5, ZFPL1, SYVN1, PDCL2P2, SPDYC, SLC25A45,
NEAT1, ENSG00000290057, ENSG00000289883, RELA, RELA-DT, AP5B1, DRAP1, CNIH2, AP001107.2, NPAS4, SPTBN2, TOP6BL, RCE1, PC, ANKRD13D, SSH3, GSTP1, ALDH3B2, IGHMBP2, MRPL21, AP000879.2, ENSG00000279459, SHANK2, RNF121, XNDC1N,
XNDC1N-ZNF705EP-ALG1L9P, NUMA1, LRRC51, LRTOMT, FOLR1, ATG16L2, ENSG00000256347, ARHGEF17-AS1, FAM168A, GDPD5, UVRAG, ENSG00000255507, AP003119.1, TSKU, TSKU-AS1, NDUFC2, NDUFC2-KCTD14, PRCP, PCF11, CREBZF, CEP295, MED17, ENDOD1, FAM76B, CEP57,
BIRC2, ENSG00000288833, MMP13, ENSG00000289465, RDX, ENSG00000233497, POU2AF3, ENSG00000235286, TTC12, TTC12-DT, AP002755.1, NXPE2, LOC124902826, SIDT2, FXYD2, FXYD6, FXYD6-FXYD2, TMPRSS13, TMPRSS4, MPZL3, MPZL2, ENSG00000280032, TMEM25, TTC36-AS1, ARCN1,
H2AX, OAF, ARHGEF12, TBCEL, RPS4XP12, SC5D, GRAMD1B, ENSG00000229386, KCNJ1, ENSG00000289223, NFRKB, PRDM10, PRDM10-DT, ADAMTS15, SNX19, RNU6ATAC12P, WNK1, WNT5B, ADIPOR2, ITFG2-AS1, ITFG2, ENSG00000258325, TEAD4, AC125807.2, AC005906.2,
LTBR, NCAPD2, MRPL51, CHD4, ING4, AC125494.1, LRRC23, LOC100419928, RPS20P28, LOC105369728, ENSG00000291107, GABARAPL1, KLRD1, STYK1, MANSC1, GPR19, APOLD1, DDX47, EMP1, ATF7IP, ENSG00000244573, ENSG00000290040, MGP, AEBP2, DNAI7,
ETFRF1, KRAS, ITPR2, CCDC91, AC022364.1, FAR2, FAR2-AS1, CAPRIN2, LINC00941, AC010198.1, ENSG00000226472, ENSG00000290531, RPLP2P4, FGD4, CPNE8, ENSG00000257718, KIF21A, ABCD2, SLC38A1, AC008083.3, RPAP3, ENSG00000257433, ENSG00000280054, SLC48A1, AC004241.4,
HDAC7, AC121338.1, VDR, KANSL2, DDX23, WNT10B, WNT1, PRKAG1, TUBA1B, ENSG00000258017, TUBA1A, PRPF40B, AQP5-AS1, COX14, AC074032.1, ATF1, GALNT6, ATG101, KRT80, KRT77, KRT4, TNS2, TNS2-AS1, IGFBP6, RARG,
TARBP2, AC023509.3, ATP5MC2, HNRNPA1, ENSG00000289154, COPZ1, PDE1B, RDH5, DNAJC14, TMEM198B, RPL41, SMARCC2, AC073896.4, NABP2, STAT2, ATP5F1B, SNORD59A, RDH16, NXPH4, COXFA4L2, GLI1, MBD6, DDIT3, B4GALNT1, TSFM,
CTDSP2, GIHCG, LOC101060021, SLC16A7, MON2, PPM1H, SRGAP1, GRIP1, CAND1, SLC35E3, MDM2, ENSG00000257818, YEATS4, CCT2, MIR3913-1, MIR3913-2, CNOT2, PRANCR, TSPAN8, LGR5, ZFC3H1, THAP2, FAABTP, CAPS2, GLIPR1L2,
KRR1, METTL25, CCDC59, AC091214.1, RASSF9, TMTC3, CEP290, LINC02823, NUDT4, SOCS2, SOCS2-AS1, AC073655.1, ENSG00000287454, LINC02453, ACTR6, CHPT1, ASCL1, C12orf42-AS1, NT5DC3, ENSG00000257327, NFYB, ENSG00000257611, POLR3B, CRY1, AC078929.1,
RNA5SP371, SELPLG, USP30, C12orf76, GPN3, FAM216A, VPS29, RAD9B, ENSG00000278993, SH2B3, HECTD4, ENSG00000257683, AC079384.2, MAP1LC3B2, HSPB8, PRKAB1, GCN1, RPLP0, PXN, TRIAP1, GATC, C12orf43, CFAP251, ABCB9, OGFOD2,
ENSG00000256028, GTF2H3, EIF2B1, ENSG00000280354, AACS, FZD10, FZD10-AS1, ADGRD1, SFSWAP, ENSG00000279283, CHFR, ENSG00000236617, CRYL1, EEF1AKMT1, LATS2, MICU2, LOC124903135, MIR2276, PARP4, ATP12A, NUP58, AL590787.1, GPR12, ENSG00000223782, ENSG00000218198,
ENSG00000229609, ENSG00000289827, RNU6-73P, SLC7A1, USPL1, HMGB1, ENSG00000236094, HSPH1, PDS5B, NBEA, CCDC169, CCDC169-SOHLH2, RFXAP, SMAD9, TRPC4, ENSG00000287477, WBP4, KBTBD6, KBTBD6-DT, NAA16, DNAJC15, ENSG00000226519, NUFIP1, GPALPP1, RB1,
RB1-DT, EBPL, KPNA3, AL136301.1, ENSG00000176124, RNASEH2B, ENSG00000233672, DHRS12, ENSG00000231856, NEK3, CKAP2, CKAP2-DT, DIAPH3, PCDH20, DACH1, LMO7, LMO7-AS1, CLN5, ENSG00000283208, MYCBP2, LOC127898562, SLITRK1, GPR180, CLDN10, UGGT2,
HS6ST3, FARP1, TM9SF2, ENSG00000280734, ZIC2, ASNSP3, TMTC4, TPP2, COL4A2-AS1, MCF2L, ENSG00000235280, ENSG00000289354, ADPRHL1, UPF3A, TTC5, AL356019.1, AL355075.3, SUPT16H, LOC107984643, SALL2, DAD1, OXA1L, OXA1L-DT, PABPN1, NGDN,
RNF31, PSME2, SDR39U1, ENSG00000258744, G2E3, SRP54, ENSG00000258704, MBIP, AL132857.1, RNU6-1277P, MIA2-AS1, RPS29, RN7SL1, DNAAF2, RN7SL2, AL627171.1, ENSG00000282885, ENSG00000214900, VCPKMT, L2HGDH, DMAC2L, MAP4K5, ATL1, SAV1, ENSG00000289866,
NIN, RNU6-1291P, ERO1A, STYX, CDKN3, CNIH1, GCH1, MAPK1IP1L, TMEM260, AL161757.5, CCDC198, JKAMP, L3HYPDH, LRRC9, AL133299.1, PRKCH, LINC03033, LINC01303, ENSG00000288928, HIF1A-AS3, WDR89, LOC105370532, PLEKHG3, ENSG00000289290, FUT8,
ENSG00000276116, ENSG00000289208, TMEM229B, ACTN1, PLEKHD1, AL157996.2, ENSG00000259033, ADAM21, SYNJ2BP, SYNJ2BP-COX16, MAP3K9, RBM25, PAPLN, BBOF1, ENTPD5, EIF2B2, ACYP1, LINC02288, AL136040.2, GTF2A1, GTF2A1-AS1, STON2, ZC3H14, TDP1, TTC7B-AS2,
DGLUCY, GPR68, TC2N, TRIP11, ASB2, DDX24, IFI27L1, SERPINA6, BDKRB2, ENSG00000258691, VRK1, RN7SKP92, MEG3, RCOR1, TRAF3, TMEM179, LINC02280, UBE3A, ATP10A, ENSG00000259686, EMC4, ENSG00000270500, ENSG00000175779, LOC105370777, CHST14,
RAD51, RAD51-AS1, GCHFR, CHAC1, OIP5-AS1, RPAP1, MAPKBP1, TP53BP1, MAP1A, ELL3, SERF2, GOLM2, ENSG00000289277, CTDSPL2, ENSG00000259595, EIF3J, AC051619.7, SHF, AC051619.8, ENSG00000179362, SLC30A4, SHC4, EID1, GABPB1, ENSG00000244879,
GABPB1-IT1, AC020891.1, DMXL2, RNU6-90P, ENSG00000259301, RSL24D1, PIGB, PIGBOS1, MNS1, MIR2116, AC107241.1, ENSG00000259675, TPM1, ENSG00000259498, AC087612.1, MTFMT, RNU5A-1, IGDCC4, DIS3L, DIS3L-AS1, SNAPC5, MIR4512, GLCE, ENSG00000245750, AC026583.1,
UACA, THSD4, PARP6, PPCDC, PRMT2IP, ETFA, IDH3A, FAH, EFL1, RNU1-77P, C15orf40, ENSG00000260608, ENSG00000288850, ENSG00000291212, MIR548AP, ENSG00000260123, ENSG00000279708, RHCG, KIF7, SEMA4B, UNC45A, RCCD1, FAM174B, ENSG00000272298, ENSG00000280304,
LOC105370997, ADAMTS17, SNRPA1, SNRPA1-DT, LOC124903567, TARS3, ENSG00000226942, MPG, MIR5587, MCRIP2, ANTKMT, SSTR5, SSTR5-AS1, TSR3, GNPTG, AL133297.1, LOC105371046, JPT2, ENSG00000278987, GFER, CCNF, TEDC2-AS1, FLYWCH1, ENSG00000289281, TNFRSF12A,
OR1F1, TIGD7, ZNF75A, IFT38, LOC105371062, VASN, ENSG00000261442, ENSG00000140650, TMEM186, HAPSTR1, AC012178.1, ENSG00000261617, EMP2, NUBP1, ENSG00000289073, CLEC16A, SOCS1, GSPT1, CEP20, ENSG00000260430, AC099518.6, ENSG00000261759, VWA3A, LOC105371129, USP31,
ZKSCAN2, ZKSCAN2-DT, SULT1A1, CDIPT, CDIPTOSP, AC120114.2, ZNF48, ZNF668, BCKDK, ARMC5, AC074050.2, CLUHP3, ENSG00000260584, LOC100421259, GPT2, AC096996.3, LONP2, ZNF423, TENT4B, LOC124900375, ENSG00000260031, NKD1, CHD9, MPHOSPH10P1, ENSG00000261804,
RPGRIP1L, ENSG00000261439, NUP93, ENSG00000288753, LOC388282, RNU6-20P, MMP15, CFAP20, ENSG00000260927, ENSG00000260851, PDP2, NOL3, E2F4, FBXL9P, TMEM208, HSD11B2, AC009061.1, AC027682.2, AC027682.3, CENPT, NUTF2, EDC4, DPEP2, AC020978.5, AC020978.4,
SNTB2, NIP7, COG8, ENSG00000279412, ENSG00000260156, ZNF19, AP1G1, ATXN1L, IST1, ENSG00000279591, ZFHX3, LOHAN2, GLG1, WDR59, ZNRF1, KARS1, ENSG00000166848, NUDT7, AC009145.3, AC092130.1, ENSG00000259867, LINC01227, MIR7854, MEAK7, ENSG00000261471,
MAP1LC3B, ENSG00000260498, ENSG00000224888, AC135782.3, ANKRD11-AS3, ANKRD11, ANKRD11-AS2, ENSG00000197912, FANCA, URAHP, LIAT1, LOC105371430, GEMIN4, AC087392.5, TIMM22, ENSG00000279040, ENSG00000279340, SMG6, SGSM2, ENSG00000289388, CTNS, P2RX5, P2RX5-TAX1BP3, NCBP3, CAMKK1,
ENSG00000263312, PELP1, PELP1-DT, CHRNE, C1QBP, PITPNM3, MED31, C17orf100, MIR497, MIR195, ACADVL, DLG4, SLC2A4, YBX2, CD68, SHBG, SAT2, ENSG00000288748, ENSG00000288929, CYB5D1, AC129492.2, RPL26, ENSG00000263809, ENSG00000288750, NDEL1,
GAS7, AC005323.1, RNU6-1065P, AC005224.1, PMP22, PIGL, PLD6, FLCN, ENSG00000264187, ENSG00000290056, SHMT1, EVPLL, EPN2-AS1, B9D1, AC124066.1, MAPK7, SLC47A1, ULK2, USP22, TMEM97, RPS7P1, TRAF4, AC010761.2, ENSG00000263370, AC104564.5,
SSH2, AC023389.1, BLMH, SLFN11, AC015911.5, SLFN12L, PEX12, LOC105371757, ARHGAP23, RPL19, ORMDL3, NAGLU, ENSG00000266929, HSD17B1-AS1, COASY, MLX, HMGB3P27, ATP5MGP7, DHX8, RPRML, ENSG00000291209, ENSG00000262879, EFCAB13, KPNB1, KPNB1-DT,
PNPO, ENSG00000234494, NFE2L1, NFE2L1-DT, ENSG00000240995, MIR6165, AC006487.2, ITGA3, PICART1, PPP1R9B, CHAD, RSAD1, TOB1, TOB1-AS1, AC005920.4, AC005920.1, AC005920.3, SPAG9, SCPEP1, AKAP1, MRPS23, AC015813.4, SRSF1, ENSG00000266086, LPO,
MIR4736, TSPOAP1-AS1, ENSG00000285897, MTMR4, ENSG00000289147, ENSG00000290039, RNU1-108P, PRR11, SKA2, TANC2, ENSG00000272164, CYB561, TACO1, PSMC5, FTSJ3, TEX2, DDX5, CEP95, CEP112, ENSG00000279361, AMZ2, SLC16A6, ABCA5, SLC39A11, VCF1,
MTNAP1, USH1G, OTOP2, KCTD2, JPT1, GRB2, MIR3678, GALK1, H3-3B, UNK, MIR4738, UBALD2, PRPSAP1, SPHK1, PRCD, MXRA7, MFSD11, SRSF2, SNHG20, SCARNA16, MIR6516, TNRC6C, TK1, AFMID, BIRC5,
ENSG00000267737, SCAT1, TIMP2, CANT1, RBFOX3, AC100791.2, LINC01978, AC116025.2, RNF213, BAIAP2, ENSG00000185168, FSCN2, PDE6G, ENSG00000262831, ARHGDIA, LRRC45, CENPX, DCXR, DUS1L, CCDC57, AC132872.2, AC132872.1, LINC01970, CYBC1, NARF,
NARF-AS2, ENSG00000266445, MIR4525, ENSG00000288807, ENSG00000177337, RALBP1, GNAL, AP001269.4, IMPA2, ENSG00000266969, ENSG00000265015, CABLES1, AC011731.1, SS18, RNF125, ENSG00000263917, ZNF397, RPRD1A, TPGS2, KIAA1328, SLC14A1, ZBTB7C, ENSG00000267764, NEDD4L, ENSG00000266946,
PMAIP1, ENSG00000260440, AC105094.2, PIGN, TNFRSF11A, ZCCHC2, CBLN2, ENSG00000264315, MBP, RBFA, TXNL4A, AC090360.1, ENSG00000266933, ENSG00000267036, RNF126, AC004156.1, FSTL3, CFD, PWWP3A, NDUFS7, ENSG00000248015, REXO1, CSNK1G2, MKNK2, IZUMO4,
MOB3A, GNA11, NCLN, FZR1, ENSG00000252408, TJP3, APBA3, MRPL54, SEMA6B, MIR7-3HG, MIR7-3, KDM4B, HSD11B1L, MICOS13, TRAPPC5, ADAMTS10, ZNF561, ZNF561-AS1, ZNF562, P2RY11, CDC37, MIR1181, PDE4A, ILF3, ILF3-DT,
C19orf38, ENSG00000267174, RAB3D, PLPPR2, ZNF627, ZNF442, ENSG00000196826, ZNF564, TNPO2, RAD23A, YJU2B, RFX1, AC022098.4, DNAJB1, AKAP8L, CYP4F22, AC008764.5, NWD1, ANO8, GTPBP3, KCNN1, ENSG00000279172, ENSG00000273654, SSBP4, ELL,
CRTC1, GATAD2A, DPY19L3, DPY19L3-DT, PDCD5, NUDT19, ENSG00000267475, ENSG00000266899, CEBPG, LSM14A, UBA2, LOC124904695, ZNF181, AC020910.5, ZNF599, LOC401913, GRAMD1A, HPN, FXYD5, KMT2B, HSPB6, PROSER3, TBCB, POLR2I, ENSG00000279504,
CAPNS1, ZNF146, ZNF565, ZNF790, MAP4K1, EIF3K, RPS16, PSMC4, CCNP, SERTAD1, AC010271.2, NUMBL, AXL, CCDC97, LOC105372401, TGFB1, TMEM91, B9D2, RPS19, GSK3A, ENSG00000279539, MEGF8, ENSG00000213904, AC005392.3, ZNF283,
ZNF221, ZNF230, ZNF230-DT, ZNF224, ZNF235, TOMM40, ENSG00000267282, APOC1P1, GEMIN7, PPP1R37, EML2, QPCTL, SNRPD2, SIX5, DMWD, CCDC9, AC008532.1, C5AR2, DHX34, ENSG00000288827, NAPA, BSPH1, ELSPBP1, ODAD1, CYTH2,
LOC105372430, LMTK3, SPHK2, RPL18, PPP1R15A, BAX, FTL, GYS1, RUVBL2, SAXO3, CGB7, ENSG00000283251, PIH1D1, ALDH16A1, RPL13A, SCAF1, BCL2L12, IRF3, AKT1S1, Metazoa_SRP, POLD1, KLK2, ENSG00000269403, LIM2, FPR1,
ZNF614, ZNF83, LOC122539214, LENG8, LENG8-AS1, PPP1R12C, AC010327.5, AC010327.7, KMT5C, AC020922.4, ZNF581, ZNF580, ZFP28, ZFP28-DT, ZIM2, ZNF550, ZNF211, ZNF418, LOC124904784, ZNF8-ERVK3-1, ZNF8-DT, ZNF8, ZNF837, ZNF584, ENSG00000232098,
ZBTB45, MZF1, RPL23AP79, TMEM18, TMEM18-DT, AC144450.1, AC093390.2, ADI1, LOC124907725, ENSG00000229550, ID2-AS1, ENSG00000289033, PDIA6, ROCK2, AC099344.2, GREB1, GACAT3, SMC6, LINC01376, MIR4757, PFN4, FAM228B, CENPO, PTRHD1, ADCY3,
ENSG00000217643, RAB10, AGBL5-AS1, SLC5A6, ATRAID, MPV17, EIF2B4, SNX17, IFT172, CCDC121, GPN1, GALNT14, EHD3, MEMO1, SPAST, SLC30A6, SLC30A6-DT, LOC100271832, QPCT, RMDN2, RNU6-951P, ENSG00000232518, ENSG00000227028, COX7A2L, MTA3,
AC010883.1, DYNC2LI1, LRPPRC, ENSG00000288707, STON1, RTN4, MTIF2, CCDC88A, ENSG00000233723, AHSA2P, COMMD1, B3GNT2, EHBP1, ENSG00000229221, CEP68, LINC02245, RNU6-1216P, RNA5SP96, NFU1, C2orf42, ATP6V1B1, MCEE, MPHOSPH10, PAIP2B, EXOC6B,
SFXN5, CCT7, AC073263.2, MOGS, AC005041.5, MRPL53, DOK1, LOXL3, SUCLG1, ENSG00000289076, TGOLN2, ENSG00000290110, PARTICL, KDM3A, FAM95A, ENSG00000291025, ZNF514, ZNF2, ENSG00000289685, FAHD2A, AC012307.1, SNRNP200, ARID5A, KANSL3, COX5B,
TMEM131, AFF3, AC092667.1, LONRF2, RNF149, MIR5696, LOC105373514, SLC9A2, ENSG00000234177, BUB1, LOC105373554, AC017002.6, RN7SL297P, POLR1B, CKAP2L, STEAP3, PTPN4, RALB, RNU4ATAC, ENSG00000265451, AC068282.2, SFT2D3, RAB6C, RAB6C-AS1, PLEKHB2,
RAB6D, AC073869.5, AC093787.2, ENSG00000226886, MIR3679, CCNT2, ENSG00000224043, RAB3GAP1, DARS1-AS1, CXCR4, SPOPL, ENSG00000228043, ACVR2A, LYPD6B, ENSG00000228236, LOC105373682, RBM43, ARL6IP6, PRPF40A, TUBAP13, TANK, ENSG00000224467, MTNAP1P1, GCA, GALNT3,
SCN9A, STK39, TLK1, DCAF17, METTL8, DLX2, DLX2-DT, ITGA6, LINC01960, ENSG00000237380, LINC01117, LINC01116, AGPS, NFE2L2, AGPS-DT, CHROMR, PRKRA, PJVK, FKBP7, DNAJC10, FSIP2, ENSG00000226747, ENSG00000231739, WDR75, ENSG00000288866,
ENSG00000233996, ASNSD1, ASDURF, ENSG00000286165, PMS1, ORMDL1, MYO1B, MYO1B-AS1, ENSG00000225979, SATB2, SGO2, TMEM237, AC007279.2, BMPR2, AC064836.3, ICA1L, CARF, WDR12, CYP20A1, ENSG00000289294, CMKLR2, ENSG00000229647, CREB1, ENSG00000223725, FZD5,
AC083900.1, LOC105373854, PIKFYVE, UNC80, AC006994.2, FN1, ENSG00000230695, TNS1, CTDSP1, NHEJ1, CNPPD1, RETREG2, ABCB6, MIR153-1, WDFY1, ENSG00000286239, IRS1, AC010735.2, COL4A4, COL4A3, SP110, SP140L, LINC00471, PTMA, MIR1244-1,
COPS7B, PDE6D, ENSG00000237126, LOC101927896, AGAP1, ACKR3, RAMP1, ILKAP, ASB1, AC016999.1, HDAC4, HDAC4-AS1, AGXT, ZCCHC3, SOX12, NRSN2-AS1, NSFL1C, SIRPB1, ENSG00000260861, SNRPB, MRPS26, LINC01433, PCNA, TMX4, ENSG00000229766,
MKKS, RRBP1, SNX5, MGME1, AL160411.1, SEC23B, SMIM26, ENSG00000284776, ENSG00000278041, NKX2-2, LINC00656, CST7, APMAP, AL035661.2, ACSS1, ENSG00000279322, PYGB, HM13, LOC101929698, MAPRE1, BPIFB2, BPIFB4, BPIFB1, ITCH, ENSG00000289720,
PIGU, ACSS2, BPI, SNHG11, ACTR5, MIR6871, SRSF6, ENSG00000288000, MIR3646, SLPI, SDC4, SYS1, RNU6ATAC38P, CTSA, NEURL2, PCIF1, AL162458.1, ZNF335, EYA2-AS1, ENSG00000289895, NCOA3, SNAP23P1, CSE1L, CSE1L-DT, STAU1,
DDX27, RIPOR3-AS1, ADNP, ADNP-AS1, RNU6-347P, ZFP64, ZBP1, STX16, STX16-NPEPL1, MIR298, AL132655.2, MIR296, GNAS, ATP5F1E, ENSG00000289837, PHACTR3, SYCP2, FAM217B, ENSG00000228340, AL096828.5, FNDC11, ARFRP1, ZGPAT, ENSG00000273154, ENSG00000268858,
TCEA2, IL9RP5, LOC105369292, ENSG00000226580, AP001599.1, CCT8, MAP3K7CL, IFNGR2, ENSG00000289939, ITSN1, CRYZL1, LINC01426, HMGN1, LINC00323, MX2, UMODL1-AS1, LINC01671, WDR4, AP001046.1, LINC01679, MIR6070, HSF2BP, RRP1B, AGPAT3, KRTAP10-8,
SSR4P1, POFUT2, ENSG00000223768, COL18A1, AJ239328.1, COL6A1, AP001476.3, AC007666.2, BID, TUBA8, TXNRD2, SNAP29, PI4KA, CRKL, LZTR1, AC002470.1, YDJC, SDF2L1, AP000553.3, PPIL2, ENSG00000224465, ZDHHC8BP, ENSG00000275609, CABIN1, KIAA1671,
LINC01638, AL020994.1, ENSG00000227838, ZNRF3, RNF185, MIR3928, ISX, AL008635.1, ENSG00000288777, MIR6819, MYH9-DT, AL022313.2, DMC1, TOMM22, ENSG00000228274, APOBEC3B, ENSG00000225720, LOC101927202, MIEF1, ATF4, TNRC6B, ENSG00000261202, MRTFA, SLC25A17, MIR1281

Transcription factor: RUNX2 (RUNX family transcription factor 2)
